# ketone catabolic process

Organism: Homo sapiens
Source: Gene Ontology annotations
Aspect: biological process
Evidence codes: IEA electronic annotation

The chemical reactions and pathways resulting in the breakdown of ketones, a class of organic compounds that contain the carbonyl group, CO, and in which the carbonyl group is bonded only to carbon atoms. The general formula for a ketone is RCOR, where R and R are alkyl or aryl groups.

Genes annotated directly (1):
- BDH1 (3-hydroxybutyrate dehydrogenase 1): involved in, IEA

Further genes annotated to more specific terms (11):
- CBR3 (carbonyl reductase 3)
- CYP4F11 (cytochrome P450 family 4 subfamily F member 11)
- CYP4F12 (cytochrome P450 family 4 subfamily F member 12)
- CYP4F2 (cytochrome P450 family 4 subfamily F member 2)
- CYP4F3 (cytochrome P450 family 4 subfamily F member 3)
- CYP4F8 (cytochrome P450 family 4 subfamily F member 8)
- GATD1 (glutamine amidotransferase class 1 domain containing 1)
- HAGH (hydroxyacylglutathione hydrolase)
- HSD17B6 (hydroxysteroid 17-beta dehydrogenase 6)
- PARK7 (Parkinsonism associated deglycase)
- PNKD (PNKD metallo-beta-lactamase domain containing)

Identifier: GO:0042182
Synonyms: ketone breakdown; ketone catabolism; ketone degradation
Parent terms: is a ketone metabolic process; is a small molecule catabolic process
Child terms with annotated genes: menaquinone catabolic process (5); vitamin K catabolic process (6); methylglyoxal catabolic process (4); brexanolone catabolic process (1)
